# D-serine transmembrane transport

Organism: Canis lupus familiaris
Source: Gene Ontology annotations
Aspect: biological process
Evidence codes: IBA biological aspect of ancestor; IEA electronic annotation

The process in which of D-serine, the D-enantiomer of 2-amino-3-hydroxypropanoic acid is transported across a lipid bilayer, from one side of a membrane to the other, by means of some agent such as a transporter or pore.

Genes annotated directly (1):
- SLC7A10 (solute carrier family 7 member 10): involved in, IBA; IEA

Identifier: GO:0042942
Parent terms: is a amino acid transmembrane transport; is a serine transport; is a D-amino acid transport; is a carboxylic acid transmembrane transport
